GOMF_GLYCINE_N_ACYLTRANSFERASE_ACTIVITY
Mus musculus, MSigDB 2026.2.Mm, GO molecular function

glycine N-acyltransferase activity

Exact source: GO:0047961

Members (5):
Baat, Glyat, Glyatl3, Gm4952, Keg1
